positive regulation of lymphocyte activation
Sus scrofa, Gene Ontology annotations

Any process that activates or increases the frequency, rate or extent of lymphocyte activation.

Identifier: GO:0051251
Synonyms: up regulation of lymphocyte activation; up-regulation of lymphocyte activation; upregulation of lymphocyte activation
Parent terms: is a positive regulation of leukocyte activation; is a regulation of lymphocyte activation
Regulates: positively regulates lymphocyte activation
Child terms with annotated genes: lymphocyte costimulation (15); positive regulation of natural killer cell activation (9); positive regulation of lymphocyte differentiation (54); positive regulation of lymphocyte proliferation (68); positive regulation of T cell activation (122); positive regulation of B cell activation (44)
Aspect: biological process
Evidence codes: IEA electronic annotation

Genes annotated directly (2):
- CLEC7A (C-type lectin domain containing 7A): involved in, IEA
- IL21 (interleukin 21): involved in, IEA

Further genes annotated to more specific terms (160):
LOC110255300, SART1, CD276, GAS6, KAT5, FOXP3, ICOSLG, FBXO38, MSH2, PRKAA1, DUSP10, RARA, KMT5C, NFATC2, CD5, IL18, IL15, HSPH1, JAK2, CBFB, FCHO1, TNFSF11, IL1B, IRS2, CD24,
PAXIP1, TLR9, MALT1, TNIP2, TYROBP, PCK1, CLCF1, CD81, ANXA1, TMIGD2, CD80, CARD11, ZBTB7B, CD274, TNFSF13, CCDC88B, IL1A, IL6ST, STAT5A, NFKBIZ, IGFBP2, TNFSF9, BRD2, CYRIB, PRKDC,
GLI3, SHLD1, PTPN22, ATP11C, B2M, RASGRP1, MAD2L2, AGER, LCK, CD3E, ZMIZ1, HSPD1, CCR2, ZBTB1, IL4, ZP3, LOC100158069, MDK, IGF2, HHLA2, SLA-DMB, SHH, ICOS, MIF, IHH,
IL12A, SASH3, ABL1, HLA-DOB, TFRC, RUNX3, P15983, TP53BP1, IL2RA, A0A8W4FCP5, SHLD2, PCID2, MEF2C, LOC110258578, TYK2, IL23A, P15980, RHOA, HMCES, CD27, TNFRSF13C, KDSR, PMS2, CD320, KLHL22,
VNN1, SLA-DQB1, FLOT2, SOX12, CD40LG, LEP, HAVCR2, CD28, INPP5D, AP3B1, LOC100736623, STAT5B, XBP1, LOC102161654, NCK1, RHOH, GATA3, AIF1, VCAM1, KLHL25, DOCK8, CD1D, AXL, ZBTB16, DPP4,
CD74, EPHB2, RASAL3, CAV1, SOX4, SLAMF1, GPR183, FGF10, VAV1, NKAP, PYCARD, AMBRA1, FOXO3, RAG1, IL6, PRKCQ, CD38, PTPRC, TGFB1, TRAF6, MMP14, IL12B, SHLD3, RIF1, SYK,
CD6, P15981, EP300, LOC100739707, CD47, ZP4, IL4I1, SPI1, XCL1, DDRGK1
